sodium:bicarbonate symporter activity
Xenopus laevis, Gene Ontology annotations

Enables the transfer of a solute or solutes from one side of a membrane to the other according to the reaction: Na+(out) + HCO3-(out) = Na+(in) + HCO3-(in).

Identifier: GO:0008510
Synonyms: sodium:hydrogencarbonate symporter activity
Parent terms: is a solute:sodium symporter activity; is a monoatomic cation:bicarbonate symporter activity
Aspect: molecular function
Evidence codes: IEA electronic annotation

Genes annotated directly (2):
- slc4a4.L (solute carrier family 4 member 4 L homeolog): enables, IEA
- slc4a4.S (solute carrier family 4 member 4 S homeolog): enables, IEA
